Organism: Homo sapiens
Source: MSigDB C2, Enrichment Map gene sets

Genes (7):
- CALM1 (calmodulin 1)
- CAMK1 (calcium/calmodulin dependent protein kinase I)
- CAMK1G (calcium/calmodulin dependent protein kinase IG)
- CAMK4 (calcium/calmodulin dependent protein kinase IV)
- CAMKK1 (calcium/calmodulin dependent protein kinase kinase 1)
- CAMKK2 (calcium/calmodulin dependent protein kinase kinase 2)
- CREB1 (cAMP responsive element binding protein 1)

Pathway: BIOCARTA_CACAM_PATHWAY
